SIX2 (SIX homeobox 2)
Homo sapiens, ChEA3 tissue library, adipose

Content: genes co-expressed with the factor in samples of this tissue

Co-expressed genes (300):
BMP1, PCOLCE, CCDC8, EPHB6, BEX3, FIBIN, PIK3R2, FZD2, LOXL1, NT5DC2, ARMC12, AC018755.16, MAGED4B, OPN3, COL3A1, COL21A1, PFN2, GALNT2, SLC39A13, MAGED1, NID1, SLC45A1, COL5A2, RP11-100G15.7, NSMF,
P3H1, AC234582.1, MAMSTR, GPX8, RHBDL1, ADAMTS13, ERBB2, COL1A2, WLS, EVA1B, ADRA1B, MARVELD1, MAGED4, RPS6KA2, NCDN, MTSS2, COL8A1, TENT5B, CDC42EP5, OSTC, COL1A1, ZNF497, SOX12, TRNP1, DDOST,
CHPF2, IGF2BP2, NAT14, MATN3, GRIN2D, MRC2, SMARCA1, RTL8B, TMEM263, FKBP10, SPRN, RPL29P19, TMEM198, SSR4P1, TMED3, TRAF7, TCEAL9, FSTL1, TMEM240, MAGED2, CNN2, CLIP3, TSPAN5, SLC22A17, RP11-452G18.2,
PRAF2, S100A3, RAB34, GOLM1, SHISA4, SERP2, B4GALNT4, CHN1, PLXNB2, HS6ST1, GDF5, BAX, B3GALT2, UBFD1, ITM2C, GPSM1, NID2, ERGIC1, SLC38A4, RP11-318K12.3, ARMCX2, GALNT5, CHPF, P3H3, TOX,
GNB3, SLC26A6, FAM171B, PRSS12, C17orf100, ZNF425, NPW, MYPOP, ANKRD2, ADAM9, NRSN2, AMH, GPC1, LLGL1, EVI5L, MAP2K2, GPX7, ENTREP3, SLC35B2, LAMB1, NIPSNAP1, ADAMTS2, FNDC10, SIGMAR1, MEIS3,
TM9SF1, MFAP2, ATP6V1G2, ARHGAP23, RPS2, B3GNT9, ZYX, FKBP1B, SEPTIN9, TMEM115, SLC9D1, CPLANE2, AP2A1, CCDC102A, SPINDOC, ANKRD34A, COMT, PDIA5, SPEG, MPZL1, DYNLT2B, TRIM62, POGLUT2, ITGBL1, TRAM2,
COL11A1, PRMT6, IGF2BP3, ZSWIM5P2, ZBTB12, FBXW9, ZMAT3, CCDC78, CTB-50L17.10, SERPINH1, MFGE8, LCNL1, RP11-420L9.2, KLHL38, ZNF579, PROSER2, TP53I11, RTL8C, RP13-608F4.5, RP11-359E7.3, TEKTIP1, RP4-730K3.3, EMILIN1, KLF5, LRRC42,
SH3GL1, TCF3, CDKN2A, TTYH3, REXO4, SPATC1L, PLIN3, RECK, CHST10, ZNF668, SDF4, MGAT4B, AC112497.1, TRPV4, PLCD3, TMEM79, YIPF3, RPS2P46, NUDT11, C11orf87, P3H4, IGDCC4, CHST2, CERCAM, CFAP119,
SEC61A1, SPSB2, SREBF2, KDELR2, FAM53A, PALLD, IGF2BP1, SMARCD3, ZNF581, DUX4L26, TRAF4, GLIS1, PYCR1, CALD1, UCN, ASIC1, UBTD1, SUMO2P17, KLHL17, AK5, NAB2, SMPD1, TNFRSF1A, VSTM2L, TFG,
EEF2, ARL4D, EPHB3, PLOD1, SNAI2, SLC35A2, DLX1, APLP1, SLC4A11, XXYLT1, CFAP184, WASF1, MUC1, KDELR1, TRIM46, TPM2, ELOVL4, RPL32P29, EMP3, CCDC190, NIPAL3, SLC2A12, CACNB3, SLC4A2, CARM1,
PNMA2, MORF4L2, FOXC2, SEC13, EHD3, SCRN1, CTXN1, AP1S1, TCTN3, CBX8, MINAR1, AJM1, SIRT6, FHL2, DLG4, ASAP3, POU3F3, DNASE1L2, GLIS2, CHID1, PDLIM7, ARHGAP39, PIP5K1C, MMP23B, PRR16,
TSSK5P, MSX2, IFI27L2, SLC39A7, MPG, COPS8, RPL23AP49, ZMYND19, PPP5C, B3GALT6, FBLN1, FAM131B, GDF11, ADAM23, GLB1, RHCE, COL27A1, ZNF628, AKT1S1, SERINC2, TSNAXIP1, GPR137, RABIF, ZNF408, COL5A1
